# interphotoreceptor matrix

Organism: Mus musculus
Source: Gene Ontology annotations
Aspect: cellular component
Evidence codes: IDA direct assay; IEA electronic annotation; ISO sequence orthology

A specialized extracellularc matrix that surrounds the photoreceptors of the retina and lies between them and the apical surface of the retinal pigment epithelium. The IPM has been implicated in several important activities required for photoreceptor function and maintenance.

Genes annotated directly (5):
- Impg1 (interphotoreceptor matrix proteoglycan 1): located in, IDA PMID:32265257; IEA
- Impg2 (interphotoreceptor matrix proteoglycan 2): located in, IDA (part of retina) PMID:32265257; IEA
- Rbp3 (retinol binding protein 3, interstitial): located in, IEA; ISO
- Rtbdn (retbindin): located in, IDA PMID:25542898; IEA
- Vcan (versican): located in, IEA

Identifier: GO:0033165
Parent terms: is a specialized extracellular matrix
Child terms with annotated genes: cone matrix sheath (1)
